Organism: Homo sapiens
Source: Harmonizome
SNP-phenotype associations curated by ClinVar users from various sources

Immunodeficiency 15: IKBKB
Olivopontocerebellar hypoplasia: TSEN54
  Hypoplasia of the cerebellum, pontine nuclei, and inferior olivary nucleus. (Human Phenotype Ontology, HP_0006955)
Deafness, autosomal recessive 8: TMPRSS3
Iridogoniodysgenesis, dominant type: PITX2
Dilated cardiomyopathy 1HH: BAG3
Testosterone 17-beta-dehydrogenase deficiency: HSD17B3
Corneal dystrophy and perceptive deafness: SLC4A11
Ehlers-Danlos syndrome, hydroxylysine-deficient: PLOD1
Benign familial hematuria: COL4A4
Holoprosencephaly, ectrodactyly, and bilateral cleft lip/palate: FGFR1
Syndactyly type 3: GJA1
  Syndactyly type 3 (SD3) is a rare congenital distal limb malformation characterized by complete and bilateral syndactyly between the 4th and 5th fingers. (Orphanet Rare Disease Ontology, Orphanet_93404)
Carnitine palmitoyltransferase II deficiency, infantile: CPT2
Johanson-Blizzard syndrome: UBR1
  An autosomal recessive disease that involves abnormal development of the pancreas, nose and scalp, with mental retardation, hearing loss and growth failure. It is inherited in an autosomal recessive manner. (Human Disease Ontology, DOID_14694)
Mucopolysaccharidosis, MPS-III-A: GNPTAB, SGSH
Congenital disorder of glycosylation type 1Q: SRD5A3
X-linked familial atypical mycobacteriosis, type 1: IKBKG
Usher syndrome, type 2A: USH2A
Thyrotropin-releasing hormone resistance, generalized: TRHR
Chondrodysplasia punctata 1, X-linked recessive: ARSL
Meckel syndrome type 2: TMEM216
Congenital myasthenic syndrome, acetazolamide-responsive: COX15, SCN4A, SURF1, TACO1
Ectodermal dysplasia, anhidrotic, with immunodeficiency, osteopetrosis, and lymphedema: IKBKG
Child syndrome: NSDHL
  CHILD syndrome (Congenital Hemidysplasia with Ichthyosiform nevus and Limb Defects, CS) is an X-linked dominant genodermatosis characterized by unilateral inflammatory and scaling skin lesions with ipsilateral visceral and limb anomalies. (Orphanet Rare Disease Ontology, Orphanet_139)
Striatal necrosis, bilateral, and progressive polyneuropathy: SLC25A19
Cone-rod dystrophy 3: ABCA4
Congenital disorder of glycosylation type 1s: ALG13
Cardiac arrest: DSP
  A congestive heart failure characterized by a sudden stop in effective blood circulation due to the failure of the heart to contract effectively or at all. (Human Disease Ontology, DOID_0060319)
Deafness, autosomal recessive 7: TMC1
Myopathy, distal, 1: MYH7
Platelet-type bleeding disorder 17: GFI1B

Collection: ClinVar Gene-Phenotype Associations
